# cardiolipin synthase (CMP-forming) activity

Organism: Saccharomyces cerevisiae S288C
Source: Gene Ontology annotations
Aspect: molecular function
Evidence codes: EXP inferred from experiment; IBA biological aspect of ancestor; IDA direct assay; IEA electronic annotation; IMP mutant phenotype; RCA reviewed computational analysis

Catalysis of the reaction: a CDP-1,2-diacyl-sn-glycerol + a 1,2-diacyl-sn-glycero-3-phospho-(1'-sn-glycerol) = a cardiolipin + CMP + H+.

Genes annotated directly (1):
- CRD1 (cardiolipin synthase): enables, EXP PMID:2171667; IDA PMID:7564918; EXP PMID:9370334; IMP PMID:9614098; 4 more

Identifier: GO:0043337
Synonyms: CDP-diacylglycerol-phosphatidylglycerol phosphatidyltransferase activity
Parent terms: is a phosphatidyltransferase activity
